Organism: Homo sapiens
Source: Harmonizome dataset DisGeNET Gene-Phenotype Associations
Set type: phenotype
Association: gene-phenotype associations curated from genetic association studies
Measurement: genetic association by data aggregation from genome-wide association and other genetic association studies

Genes (41):
CXCL16, IL22, PDLIM3, PPARGC1B, CTNNB1, HNF4A, TGFA, LEP, SORD, CCL4, NR1H4, FGL2, SLPI, ATRNL1, IL17A, FPR1, IFNAR2, MADCAM1, LTBR, F3, CCL27, SLC17A5, GPT, NAT10, IGF1,
IFNB1, SDHD, ASRGL1, ALPP, CAT, VWF, DNM1L, CYP2E1, MBL2, CLEC5A, PPARG, PC, CFLAR, MET, HADH, SLC2A4

Gene set: Hepatic Necrosis
The presence of necrosis affecting the liver. (Human Phenotype Ontology, HP_0002605)
Link: https://www.disgenet.org/browser/0/1/0/C0151798
